npBAF complex
Homo sapiens, Harmonizome dataset GO Cellular Component Annotations 2025

A SWI/SNF-type complex that is found in neural stem or progenitor cells, and in human contains actin and proteins encoded by the ARID1A/BAF250A or ARID1B/BAF250B, SMARCD1/BAF60A, SMARCD3/BAF60C, SMARCA2/BRM/BAF190B, SMARCA4/BRG1/BAF190A, SMARCB1/BAF47, SMARCC1/BAF155, SMARCE1/BAF57, SMARCC2/BAF170, PHF10/BAF45A, ACTL6A/BAF53A genes. The npBAF complex is essential for the self-renewal/proliferative capacity of the multipotent neural stem cells. (Gene Ontology, GO_0071564)

Link: http://amigo.geneontology.org/amigo/term/GO:0071564
Set type: cellular component
Association: gene-cellular component associations from curated gene annotations
Measurement: association by literature curation

Genes (13):
ACTL6A, ARID1A, ARID1B, PHF10, POTEF, SMARCA2, SMARCA4, SMARCB1, SMARCC1, SMARCC2, SMARCD1, SMARCD3, SMARCE1
